Organism: Schizosaccharomyces pombe
Source: PomBase single-locus phenotype annotations

Genes whose perturbation gives this phenotype (2):
- hhp2 (serine/threonine protein kinase (CK1 family) Hhp2): hhp2::m-TN3-LEU2 (disruption, Null, gel electrophoresis) PMID:8026462
- mre11 (Mre11 nuclease): rad32-1 (amino_acid_mutation, Not assayed or wild type, Other) PMID:10373582; mre11-D25N (amino_acid_mutation, Not assayed or wild type, Other) PMID:10373582

Phenotype: normal double-strand break repair
A cellular process phenotype observed in the vegetative growth phase of the life cycle in which double-strand break repair is normal (i.e. indistinguishable from wild type).
Identifier: FYPO:0001033
Synonyms: normal double-strand break repair during vegetative growth
Parent terms: is a normal cellular process during vegetative growth
